Organism: Rattus norvegicus
Source: Gene Ontology annotations
Aspect: biological process
Evidence codes: IBA biological aspect of ancestor; IDA direct assay; IEA electronic annotation; ISO sequence orthology; ISS sequence or structural similarity

Genes annotated directly (8):
- Aldh1l1 (aldehyde dehydrogenase 1 family, member L1): involved in, IDA PMID:1848231
- Aldh1l2 (aldehyde dehydrogenase 1 family, member L2): involved in, IEA; ISO
- Dhfr (dihydrofolate reductase): involved in, IDA (occurs in neuron) PMID:20424322; IBA
- Folr1 (folate receptor alpha): acts upstream of or within, ISO
- Mthfd1 (methylenetetrahydrofolate dehydrogenase, cyclohydrolase and formyltetrahydrofolate synthetase 1): acts upstream of, ISO | involved in, ISO
- Mthfd1-ps1 (methylenetetrahydrofolate dehydrogenase, cyclohydrolase and formyltetrahydrofolate synthetase 1, pseudogene 1): acts upstream of, ISO | involved in, ISO
- Mtrr (5-methyltetrahydrofolate-homocysteine methyltransferase reductase): involved in, ISS; IEA; ISO
- Shmt1 (serine hydroxymethyltransferase 1): involved in, ISO

Further genes annotated to more specific terms (1):
Mthfs

GO term: folic acid metabolic process
The chemical reactions and pathways involving folic acid, pteroylglutamic acid. Folic acid is widely distributed as a member of the vitamin B complex and is essential for the synthesis of purine and pyrimidines.
Identifier: GO:0046655
Synonyms: folate metabolic process; folate metabolism; folic acid metabolism; vitamin B9 metabolic process; vitamin B9 metabolism; vitamin M metabolic process
Parent terms: is a folic acid-containing compound metabolic process; is a dicarboxylic acid metabolic process
Child terms with annotated genes: folic acid catabolic process (1)
